# nuclear chromosome segregation

Organism: Danio rerio
Source: Gene Ontology annotations
Aspect: biological process
Evidence codes: IBA biological aspect of ancestor; IEA electronic annotation

The process in which genetic material, in the form of nuclear chromosomes, is organized into specific structures and then physically separated and apportioned to two or more sets. Nuclear chromosome segregation begins with the condensation of chromosomes, includes chromosome separation, and ends when chromosomes have completed movement to the spindle poles.

Genes annotated directly (1):
- klhdc8b (kelch domain containing 8B): involved in, IBA

Genes annotated directly: involved in, IEA (4):
- ttk (ttk protein kinase)
- wapla (WAPL cohesin release factor a)
- waplb (WAPL cohesin release factor b)
- espl1 (extra spindle pole bodies like 1, separase)

Further genes annotated to more specific terms (64):
abraxas1, abraxas2, akap8l, arhgef10, aurkb, bag6l, bccip, ccdc61, cdca8, cenpe, cenpf, cenpi, cep192, cep57l1, clasp2, ewsr1a, gb:ex154042, hormad1, kif11, kif23, knl1, kntc1, map9, mei4, mlh1,
msh5, mzt1, ncapd2, ncapg, ncapg2, ncaph2, ndc80, nuf2, nusap1, phf13, prdm9, pttg1, ran, sack1d, seh1l, sgo2, si:ch211-161h7.4, si:ch211-199g17.9, si:dkeyp-115e12.6, ska1, ska2, ska3, smc1b, smc2, smc4,
spata22, spdl1, spice1, sycp1, terb2, tex14, tex15, top2a, top2b, tpx2, trip13, wrap73, znf207a, znf207b

Identifier: GO:0098813
Parent terms: is a chromosome segregation
Child terms with annotated genes: sister chromatid segregation (42); meiotic chromosome segregation (19); spindle elongation (4); metaphase chromosome alignment (23)
